GO term: NADPH regeneration
Species: Macaca mulatta
Database: Gene Ontology annotations
Description: A metabolic process that replenishes the cellular or compartmental pool of NADPH by transfer of reducing equivalents from a donor substrate to NADP+, independent of the route or compartment involved.
Identifier: GO:0006740
Synonyms: NADP (reduced) regeneration; NADPH replenishment; reduced NADP regeneration; reduced nicotinamide adenine dinucleotide phosphate regeneration
Parent terms: is a generation of precursor metabolites and energy; is a NADP+ metabolic process
Child terms with annotated genes: pentose-phosphate shunt (12); pentose-phosphate shunt, oxidative branch (4)
Aspect: biological process
Evidence codes: IBA biological aspect of ancestor; IEA electronic annotation

Genes annotated directly (1):
- NNT (nicotinamide nucleotide transhydrogenase): involved in, IBA

Genes annotated directly: involved in, IEA (4):
ALDH1L1, ALDH1L2, IDH1, PGD

Further genes annotated to more specific terms (11):
- G6PD (glucose-6-phosphate dehydrogenase)
- H6PD (hexose-6-phosphate dehydrogenase/glucose 1-dehydrogenase)
- IDNK (IDNK gluconokinase)
- PGLS (6-phosphogluconolactonase)
- PRPS2 (phosphoribosyl pyrophosphate synthetase 2)
- RBKS (ribokinase)
- RPE (ribulose-5-phosphate-3-epimerase)
- RPIA (ribose 5-phosphate isomerase A)
- SHPK (sedoheptulokinase)
- TALDO1 (transaldolase 1)
- TKT (transketolase)
